Organism: Xenopus laevis
Source: Alliance of Genome Resources disease annotations
Evidence codes: IEA electronic annotation

Associated genes (1):
- perp.S (PERP, TP53 apoptosis effector S homeolog): implicated via orthology, IEA based on PERP (Hsa)

Further genes annotated to more specific terms (3):
trpv3.L, mbtps2.L, trpv3.S

Disease: mutilating palmoplantar keratoderma with periorificial keratotic plaques
A keratosis characterized by a bilateral mutilating palmoplantar keratoderma and periorificial keratotic plaques with severe pruritus of lesions.
Identifier: DOID:0112011
Synonyms: mutilating palmoplantar hyperkeratosis with periorificial keratotic plaques; OLMS; Olmsted syndrome; palmoplantar and periorificial keratoderma
Parent terms: is a palmoplantar keratosis
Child terms with annotated genes: X-linked mutilating palmoplantar keratoderma with periorificial keratotic plaques (1); autosomal dominant mutilating palmoplantar keratoderma with periorificial keratotic plaques (2)
